Organism: Schizosaccharomyces pombe
Source: PomBase single-locus phenotype annotations

Genes whose perturbation gives this phenotype (1):
- mga2 (IPT/TIG ankyrin repeat-containing transcription regulator): mga2delta (deletion, Substance quantification) PMID:27053105; mga2delta (deletion, Substance quantification) PMID:42562571

Phenotype: increased cellular phosphatidylethanolamine level
A cell phenotype observed in the vegetative growth phase of the life cycle in which the amount of phosphatidylethanolamine measured in a cell is higher than normal.
Identifier: FYPO:0005586
Synonyms: increased cellular PE level; increased cellular phosphatidylethanolamine level during vegetative growth
Parent terms: is a increased level of substance in cell during vegetative growth
